muscle contraction
Homo sapiens, Harmonizome dataset GO Biological Process Annotations 2025

A process in which force is generated within muscle tissue, resulting in a change in muscle geometry. Force generation involves a chemo-mechanical energy conversion step that is carried out by the actin/myosin complex activity, which generates force through ATP hydrolysis. (Gene Ontology, GO_0006936)

Link: http://amigo.geneontology.org/amigo/term/GO:0006936
Set type: biological process
Association: gene-biological process associations from curated gene annotations
Measurement: association by literature curation

Genes (98):
ROCK2 SNTB1 TNNT2 CACNA1S TPM2 MYH2 MYH4 DTNA SCN4A GNAO1 MYH1 TMOD4 KCNIP1 SLMAP PGAM2 SLC6A8 ANKRD2 CKMT2 CHRNB1 NMUR1 KCNJ12 MYOT MYOM2 HRC MYH3
KLHL41 OXTR MYL11 PABPN1 DES TPM1 EMD MYH11 GLRA1 TNNI3 CRYAB TPM3 UTRN CHRNG NANOS1 LMOD1 MYLK2 TCAP MYL6B TMOD2 TTR MYH13 LMOD2 LOC112694756 CACNA1H
SLC8A1 SMPX BDKRB2 TMOD3 APBB2 P2RX6 KCND3 ACTA1 MYH7 SNTA1 GAMT RYR3 MYH6 LTB4R MYL1 KCND2 SSPN CHRNE MYOF CLCN1 ROCK1 TMOD1 GJD3 ARHGEF11 TPM4
CASQ2 LMOD3 KCNIP2 TACR2 ADRA1A CHRND EDNRA RYR2 CHRNB2 MYL6 RYR1 SGCA TRDN MYH8 APBB1 HCN4 SMTN MYLK TPCN2 UTS2 ASPH GALR2 FXYD1
